RP4-580O19.2
Homo sapiens, miEAA, NPInter mature

microRNAs (5):
hsa-miR-339-5p, hsa-miR-375-3p, hsa-miR-494-3p, hsa-miR-874-3p, hsa-miR-487a-3p
